# hypotrichosis 7

Organism: Xenopus tropicalis
Source: Alliance of Genome Resources disease annotations
Evidence codes: IEA electronic annotation

A hypotrichosis that has material basis in a autosomal recessive mutation of the LIPH gene on chromosome 3q27.2.

Associated genes (1):
- lipi (lipase, member I): implicated via orthology, IEA based on LIPH (Hsa)

Identifier: DOID:0110704
Synonyms: alopecia universalis congenita, Mari type; Hypotrichosis, Localized, Autosomal Recessive, 2; HYPT7; LAH2; LIPH-RELATED CONDITION; total hypotrichosis, Mari type
Parent terms: is a autosomal recessive disease; is a hypotrichosis; is a alopecia
